# reticular dysgenesis

Organism: Homo sapiens
Source: Alliance of Genome Resources disease annotations
Evidence codes: IAGP association of genotype and phenotype; IEA electronic annotation

A severe combined immunodeficiency that is the most severe form of SCID and has material basis in mutations in the gene encoding mitochondrial adenylate kinase 2. It is characterized by congenital agranulocytosis, lymphopenia, and lymphoid and thymic hypoplasia with absent cellular and humoral immunity functions.

Associated genes (1):
- AK2 (adenylate kinase 2): implicated via orthology, IEA based on ak2 (Dre) | implicated, IAGP PMID:19043416; IAGP

Identifier: DOID:0060020
Synonyms: aleukocytosis; congenital aleukia; De Vaal disease; DeVaal disease; Hematopoietic Hypoplasia, Generalized; immunoerythromyeloid hypoplasia
Parent terms: is a autosomal recessive disease; is a leukopenia; is a severe combined immunodeficiency
